Organism: Sus scrofa
Source: Gene Ontology annotations
Aspect: biological process
Evidence codes: IEA electronic annotation

Genes annotated directly (1):
- HFE (homeostatic iron regulator): involved in, IEA

GO term: negative regulation of antigen processing and presentation of endogenous peptide antigen via MHC class I
Any process that stops, prevents or reduces the frequency, rate or extent of antigen processing and presentation of endogenous peptide antigen via MHC class I.
Identifier: GO:1904283
Synonyms: down regulation of antigen processing and presentation of endogenous peptide antigen via MHC class I; down regulation of endogenous peptide antigen processing and presentation via MHC class I; down-regulation of antigen processing and presentation of endogenous peptide antigen via MHC class I; down-regulation of endogenous peptide antigen processing and presentation via MHC class I; downregulation of antigen processing and presentation of endogenous peptide antigen via MHC class I; downregulation of endogenous peptide antigen processing and presentation via MHC class I
Parent terms: is a negative regulation of antigen processing and presentation of peptide antigen via MHC class I; is a regulation of antigen processing and presentation of endogenous peptide antigen via MHC class I
Regulates: negatively regulates antigen processing and presentation of endogenous peptide antigen via MHC class I
